Organism: Macaca mulatta
Source: Gene Ontology annotations
Aspect: biological process
Evidence codes: IEA electronic annotation

Genes annotated directly (2):
- TMPRSS12 (transmembrane serine protease 12): involved in, IEA
- ADAM7 (ADAM metallopeptidase domain 7): involved in, IEA

GO term: positive regulation of sperm capacitation
Any process that activates or increases the frequency, rate or extent of sperm capacitation.
Identifier: GO:1902492
Synonyms: up regulation of sperm capacitation; up-regulation of sperm capacitation; upregulation of sperm capacitation
Parent terms: is a positive regulation of multicellular organismal process; is a regulation of sperm capacitation; is a positive regulation of cell maturation; is a positive regulation of reproductive process
Regulates: positively regulates sperm capacitation
